Organism: Macaca mulatta
Source: Gene Ontology annotations
Aspect: biological process
Evidence codes: IEA electronic annotation

Genes annotated directly: involved in, IEA (5):
- ABL1 (ABL proto-oncogene 1, non-receptor tyrosine kinase)
- CTNNB1 (catenin beta 1)
- MDK (midkine)
- SIRT6 (sirtuin 6)
- VEGFA (vascular endothelial growth factor A)

GO term: positive regulation of blood vessel branching
Any process that activates or increases the frequency, rate or extent of blood vessel branching.
Identifier: GO:1905555
Synonyms: positive regulation of branching involved in blood vessel morphogenesis; up regulation of branching involved in blood vessel morphogenesis; up regulation of patterning of blood vessels; up-regulation of branching involved in blood vessel morphogenesis; up-regulation of patterning of blood vessels; upregulation of branching involved in blood vessel morphogenesis
Parent terms: is a positive regulation of angiogenesis; is a positive regulation of morphogenesis of an epithelium; is a regulation of blood vessel branching
Regulates: positively regulates branching involved in blood vessel morphogenesis
